# GO0030016 myofibril

Organism: Mus musculus
Source: miEAA, miRWalk GO mature

microRNAs (10):
- mmu-miR-124-3p
- mmu-miR-181a-5p
- mmu-miR-30e-5p
- mmu-miR-17-5p
- mmu-miR-9-5p
- mmu-miR-1a-3p
- mmu-miR-340-5p
- mmu-miR-136-5p
- mmu-let-7b-5p
- mmu-miR-26a-5p
